Organism: Homo sapiens
Source: Enrichr library Rummagene signatures
Set type: gene sets mined from supplementary tables of open-access papers
Resource: https://rummagene.com/

Labelled down (180):
CHAD FST NPM1 ILF2 H4C14 H4C5 SLC3A2 ATP5ME TIMM13 VKORC1 SNAPC1 STC2 TMA7 H4C6 CASP4 FAM133B EIF3J RPL36A TMA7B CCT2 TAGLN MYL12A PUM3 H4C15 DKC1
TOMM5 TIMM8A NOP16 SUB1 MAT2A ARPC5L RPL22L1 NDUFA1 PPDPF MT2A RBP4 H4C8 ZNF593 FTL RAMP1 TIMM10 RAN SSR3 RPS10 S100A1 NDUFAF4 LIMA1 ELOC TFAM H4C2
CCT6A MYL12B SF3B6 MIA MTLN CST3 PPIB MAP1LC3B2 ITGA2 ELN LDHA COXFA4L2 U2AF1 NDUFB2 MRTO4 GSTO1 COA4 POLR2L HSP90AB1 DDIT4 PLAC9 RPF2 RPL36AL CCN2 BTF3
TALDO1 TRMT10C NME1 CXCL14 NUCLEOLIN NMB PNO1 CNBP HMOX1 SRSF7 MSMP MRPS12 TSPO SCRG1 DOK5 NNMT SBDS MRPS6 BRIX1 DDX21 TKT ATP5MF UQCC5 H4C16 EIF1AY
MRPL36 H4C11 DUSP14 CCN1 ERRFI1 BZW1 ELK3 GLIPR1 SLC29A1 FABP5 H4C3 ETS1 ECRG4 RPS21 MT1X PAK1IP1 H4C9 CHST3 ATP5IF1 COX7A1 CALD1 SNORC PFN1 GPATCH4 NANS
CCNH SELENOH H4C12 MGP CASP5 MRPL44 EBNA1BP2 PNP PRDX1 H4C4 METAP2 NIFK S100B PA2G4 RCAN1 HNRNPF EIF1AX GCLM SFRP2 RSL24D1 SPARC CYTL1 RRP15 HSPB1 H4C1
SNRPD1 NOLC1 IL11RA SERF2 WDR43 ARID5B SNRPB COL11A1 DDX18 RSL1D1 EIF5B HERPUD1 COL2A1 FAM133A MT-ND4L CYCS HNRNPAB FABP5P3 CLEC3A PMEPA1 REXO2 MRPL32 H4C13 CRYAB NUPR1
MAP1LC3B SNU13 EIF4EBP1 HSP90AB3P TXN

Gene set: PMC8858629-CTM2-12-e702-s005.xlsx-IC DN-Unnamed 0
Study: PMC8858629
